Organism: Homo sapiens
Source: Enrichr library lncHUB lncRNA Co-Expression
Set type: genes whose expression correlates most with the named gene across public RNA-seq samples
Resource: https://amp.pharm.mssm.edu/lnchub/

Genes (100):
- SERPINA4 (serpin family A member 4)
- PROZ (protein Z, vitamin K dependent plasma glycoprotein)
- PECR (peroxisomal trans-2-enoyl-CoA reductase)
- UPB1 (beta-ureidopropionase 1)
- OTC (ornithine transcarbamylase)
- APOC4 (apolipoprotein C4)
- ADH4 (alcohol dehydrogenase 4 (class II), pi polypeptide)
- CGREF1 (cell growth regulator with EF-hand domain 1)
- CYP3A43 (cytochrome P450 family 3 subfamily A member 43)
- AOX1 (aldehyde oxidase 1)
- SLC10A1 (solute carrier family 10 member 1)
- ABCG8 (ATP binding cassette subfamily G member 8)
- PRODH2 (proline dehydrogenase 2)
- C8B (complement C8 beta chain)
- ACOX2 (acyl-CoA oxidase 2)
- PLGLB2 (plasminogen like B2)
- DAO (D-amino acid oxidase)
- HMGCL (3-hydroxy-3-methylglutaryl-CoA lyase)
- ABCC6 (ATP binding cassette subfamily C member 6)
- CCL16 (C-C motif chemokine ligand 16)
- CYP4F2 (cytochrome P450 family 4 subfamily F member 2)
- A1CF (APOBEC1 complementation factor)
- RDH16 (retinol dehydrogenase 16)
- KHK (ketohexokinase)
- AQP9 (aquaporin 9)
- TTC36 (tetratricopeptide repeat domain 36)
- IL27 (interleukin 27)
- TMEM82 (transmembrane protein 82)
- CYP2C9 (cytochrome P450 family 2 subfamily C member 9)
- PAH (phenylalanine hydroxylase)
- HSD17B6 (hydroxysteroid 17-beta dehydrogenase 6)
- CYP8B1 (cytochrome P450 family 8 subfamily B member 1)
- APOA5 (apolipoprotein A5)
- GLYAT (glycine-N-acyltransferase)
- NR1I3 (nuclear receptor subfamily 1 group I member 3)
- AFM (afamin)
- RTP3 (receptor transporter protein 3)
- GCKR (glucokinase regulator)
- ACSM2B (acyl-CoA synthetase medium chain family member 2B)
- MST1 (macrophage stimulating 1)
- SARDH (sarcosine dehydrogenase)
- MTTP (microsomal triglyceride transfer protein)
- ANG (angiogenin)
- ADH1A (alcohol dehydrogenase 1A (class I), alpha polypeptide)
- AGMO (alkylglycerol monooxygenase)
- ITIH1 (inter-alpha-trypsin inhibitor heavy chain 1)
- PLG (plasminogen)
- GYS2 (glycogen synthase 2)
- SLC2A2 (solute carrier family 2 member 2)
- ACMSD (aminocarboxymuconate semialdehyde decarboxylase)
- LPA (lipoprotein(a))
- RGN (regucalcin)
- MTARC2 (mitochondrial amidoxime reducing component 2)
- HAO1 (hydroxyacid oxidase 1)
- ABCG5 (ATP binding cassette subfamily G member 5)
- F11 (coagulation factor XI)
- CIDEB (cell death inducing DFFA like effector b)
- GLYCTK (glycerate kinase)
- KLKB1 (kallikrein B1)
- MAT1A (methionine adenosyltransferase 1A)
- PXMP2 (peroxisomal membrane protein 2)
- RIDA (reactive intermediate imine deaminase A)
- PANK1 (pantothenate kinase 1)
- RBP4 (retinol binding protein 4)
- ANGPTL3 (angiopoietin like 3)
- CYP2C8 (cytochrome P450 family 2 subfamily C member 8)
- ASPDH (aspartate dehydrogenase domain containing)
- BPHL (biphenyl hydrolase like)
- ACBD4 (acyl-CoA binding domain containing 4)
- CYP4A11 (cytochrome P450 family 4 subfamily A member 11)
- SLCO1B1 (solute carrier organic anion transporter family member 1B1)
- SLC27A5 (solute carrier family 27 member 5)
- APOH (apolipoprotein H)
- EHHADH (enoyl-CoA hydratase and 3-hydroxyacyl CoA dehydrogenase)
- AGXT (alanine--glyoxylate aminotransferase)
- FTCD (formimidoyltransferase cyclodeaminase)
- CPB2 (carboxypeptidase B2)
- HAAO (3-hydroxyanthranilate 3,4-dioxygenase)
- PON1 (paraoxonase 1)
- DMGDH (dimethylglycine dehydrogenase)
- ACSM5 (acyl-CoA synthetase medium chain family member 5)
- PCK2 (phosphoenolpyruvate carboxykinase 2, mitochondrial)
- G6PC1 (glucose-6-phosphatase catalytic subunit 1)
- ACAA1 (acetyl-CoA acyltransferase 1)
- C8A (complement C8 alpha chain)
- PROC (protein C, inactivator of coagulation factors Va and VIIIa)
- CYP4A22 (cytochrome P450 family 4 subfamily A member 22)
- DEPDC7 (DEP domain containing 7)
- UGT2B10 (UDP glucuronosyltransferase family 2 member B10)
- TTPA (alpha tocopherol transfer protein)
- ADH6 (alcohol dehydrogenase 6 (class V))
- PLGLB1 (plasminogen like B1)
- FUOM (fucose mutarotase)
- F12 (coagulation factor XII)
- PIPOX (pipecolic acid and sarcosine oxidase)
- PBLD (phenazine biosynthesis like protein domain containing)
- SLC26A1 (solute carrier family 26 member 1)
- DPYS (dihydropyrimidinase)
- CPN2 (carboxypeptidase N subunit 2)
- SLC17A2 (solute carrier family 17 member 2)

Gene set: LINC02754
